PMC3849041-1471-2164-14-635-S3.docx-0-Supplemental Table 1 List Of Transcripts Resulting Up-Expressed In The Cluster 1 1
Homo sapiens, Enrichr library Rummagene signatures

Study: PMC3849041
Set type: gene sets mined from supplementary tables of open-access papers
Resource: https://rummagene.com/

Labelled up (127):
- ACTR3 (actin related protein 3)
- ADAM10 (ADAM metallopeptidase domain 10)
- ADAM15 (ADAM metallopeptidase domain 15)
- ALKBH7 (alkB homolog 7, RNA demethylase)
- ANKIB1 (ankyrin repeat and IBR domain containing 1)
- APPL2 (adaptor protein, phosphotyrosine interacting with PH domain and leucine zipper 2)
- ARHGAP25 (Rho GTPase activating protein 25)
- ARMCX6 (armadillo repeat containing X-linked 6)
- ATP5MJ (ATP synthase membrane subunit j)
- ATP6V1E1 (ATPase H+ transporting V1 subunit E1)
- B4GALT5 (beta-1,4-galactosyltransferase 5)
- BLCAP (BLCAP apoptosis inducing factor)
- BTD (biotinidase)
- C1QBP (complement C1q binding protein)
- CAVIN3 (caveolae associated protein 3)
- CD151 (CD151 molecule (Raph blood group))
- CDC42BPA (CDC42 binding protein kinase alpha)
- CDH2 (cadherin 2)
- CETN2 (centrin 2)
- CIRBP (cold inducible RNA binding protein)
- COX4I1 (cytochrome c oxidase subunit 4I1)
- COX8A (cytochrome c oxidase subunit 8A)
- CPA4 (carboxypeptidase A4)
- CREBBP (CREB binding lysine acetyltransferase)
- CYCS (cytochrome c, somatic)
- EIF4B (eukaryotic translation initiation factor 4B)
- ELOVL5 (ELOVL fatty acid elongase 5)
- EMC6 (ER membrane protein complex subunit 6)
- EMC7 (ER membrane protein complex subunit 7)
- ENTPD6 (ectonucleoside triphosphate diphosphohydrolase 6)
- EPC2 (enhancer of polycomb 2)
- EPHA4 (EPH receptor A4)
- ERRFI1 (ERBB receptor feedback inhibitor 1)
- ETF1 (eukaryotic translation termination factor 1)
- FAM8A1 (family with sequence similarity 8 member A1)
- FERMT2 (FERM domain containing kindlin 2)
- FLNB (filamin B)
- FOXP2 (forkhead box P2)
- FSTL1 (follistatin like 1)
- GATAD1 (GATA zinc finger domain containing 1)
- GJA1 (gap junction protein alpha 1)
- GLS (glutaminase)
- GOLM2 (golgi membrane protein 2)
- GORASP2 (golgi reassembly stacking protein 2)
- GPRC5A (G protein-coupled receptor class C group 5 member A)
- HBP1 (HMG-box transcription factor 1)
- HMGXB4 (HMG-box containing 4)
- HNRNPAB (heterogeneous nuclear ribonucleoprotein A/B)
- IL1B (interleukin 1 beta)
- IL1R1 (interleukin 1 receptor type 1)
- IMPDH2 (inosine monophosphate dehydrogenase 2)
- INPP1 (inositol polyphosphate-1-phosphatase)
- KGD4 (alpha-ketoglutarate dehydrogenase subunit 4)
- KPNB1 (karyopherin subunit beta 1)
- LAMTOR2 (late endosomal/lysosomal adaptor, MAPK and MTOR activator 2)
- LDHB (lactate dehydrogenase B)
- LDLR (low density lipoprotein receptor)
- LHFPL1 (LHFPL tetraspan subfamily member 1)
- LONRF1 (LON peptidase N-terminal domain and ring finger 1)
- LSM14A (LSM14A mRNA processing body assembly factor)
- LTBP1 (latent transforming growth factor beta binding protein 1)
- LYN (LYN proto-oncogene, Src family tyrosine kinase)
- MAGED1 (MAGE family member D1)
- MGAT5 (alpha-1,6-mannosylglycoprotein 6-beta-N-acetylglucosaminyltransferase)
- MOB1B (MOB kinase activator 1B)
- MRPS18B (mitochondrial ribosomal protein S18B)
- MRPS24 (mitochondrial ribosomal protein S24)
- MT1X (metallothionein 1X)
- MT2A (metallothionein 2A)
- MTPN (myotrophin)
- MYL12A (myosin light chain 12A)
- MYL12B (myosin light chain 12B)
- NDUFA12 (NADH:ubiquinone oxidoreductase subunit A12)
- NDUFS5 (NADH:ubiquinone oxidoreductase subunit S5)
- NDUFS6 (NADH:ubiquinone oxidoreductase subunit S6)
- NISCH (nischarin)
- NONO (non-POU domain containing octamer binding)
- NSMAF (neutral sphingomyelinase activation associated factor)
- OTUD5 (OTU deubiquitinase 5)
- P3H3 (prolyl 3-hydroxylase 3)
- PAFAH1B1 (platelet activating factor acetylhydrolase 1b regulatory subunit 1)
- PARP1 (poly(ADP-ribose) polymerase 1)
- PLIN2 (perilipin 2)
- PNKD (PNKD metallo-beta-lactamase domain containing)
- PNMA5 (PNMA family member 5)
- POMP (proteasome maturation protein)
- PPP2R5D (protein phosphatase 2 regulatory subunit B'delta)
- PRSS50 (serine protease 50)
- PSMD2 (proteasome 26S subunit ubiquitin receptor, non-ATPase 2)
- PTPRF (protein tyrosine phosphatase receptor type F)
- PTPRU (protein tyrosine phosphatase receptor type U)
- PTX3 (pentraxin 3)
- RAC2 (Rac family small GTPase 2)
- RBMS3 (RNA binding motif single stranded interacting protein 3)
- RHOB (ras homolog family member B)
- RNF7 (ring finger protein 7)
- RPL11 (ribosomal protein L11)
- RPS20 (ribosomal protein S20)
- RPS27L (ribosomal protein S27 like)
- RPS6KC1 (ribosomal protein S6 kinase C1)
- RUSC1 (RUN and SH3 domain containing 1)
- S100A13 (S100 calcium binding protein A13)
- SCARF2 (scavenger receptor class F member 2)
- SEC11A (SEC11 homolog A, signal peptidase complex subunit)
- SEC61B (SEC61 translocon subunit beta)
- SENP2 (SUMO specific peptidase 2)
- SESN2 (sestrin 2)
- SKIC8 (SKI8 subunit of superkiller complex)
- SLC10A4 (solute carrier family 10 member 4)
- SNRPC (small nuclear ribonucleoprotein polypeptide C)
- SOD2 (superoxide dismutase 2)
- STAMBP (STAM binding protein)
- SUMF1 (sulfatase modifying factor 1)
- TAX1BP3 (Tax1 binding protein 3)
- TFRC (transferrin receptor)
- TIMM17A (translocase of inner mitochondrial membrane 17A)
- TIMP3 (TIMP metallopeptidase inhibitor 3)
- TRMT6 (tRNA methyltransferase 6 non-catalytic subunit)
- TSKS (testis specific serine kinase substrate)
- TWIST2 (twist family bHLH transcription factor 2)
- WDR20 (WD repeat domain 20)
- YWHAH (tyrosine 3-monooxygenase/tryptophan 5-monooxygenase activation protein eta)
- ZBED5 (zinc finger BED-type containing 5)
- ZDHHC3 (zDHHC palmitoyltransferase 3)
- ZFP91 (ZFP91 zinc finger protein, atypical E3 ubiquitin ligase)
- ZNF787 (zinc finger protein 787)
- ZRANB2 (zinc finger RANBP2-type containing 2)
